positive regulation of natural killer cell mediated immunity
Xenopus tropicalis, Gene Ontology annotations

Any process that activates or increases the frequency, rate, or extent of natural killer cell mediated immunity.

Identifier: GO:0002717
Synonyms: positive regulation of NK cell mediated immunity; up regulation of natural killer cell mediated immunity; up-regulation of natural killer cell mediated immunity; upregulation of natural killer cell mediated immunity
Parent terms: is a positive regulation of lymphocyte mediated immunity; is a regulation of natural killer cell mediated immunity; is a positive regulation of innate immune response
Regulates: positively regulates natural killer cell mediated immunity
Child terms with annotated genes: positive regulation of natural killer cell mediated immune response to tumor cell (1); positive regulation of natural killer cell mediated cytotoxicity (12)
Aspect: biological process
Evidence codes: IBA biological aspect of ancestor

Genes annotated directly (1):
- rasgrp4 (RAS guanyl releasing protein 4): involved in, IBA

Further genes annotated to more specific terms (12):
crtam, LOC116410505, LOC116410504, MGC147231, LOC100490602, cadm1, rasgrp1, LOC116410509, LOC116410507, ncr3, LOC101734126, LOC116410508
